combined oxidative phosphorylation deficiency 20
Mus musculus, Alliance of Genome Resources disease annotations

A combined oxidative phosphorylation deficiency that has material basis in homozygous or compound heterozygous mutation in the VARS2 gene on chromosome 6p21.33.

Identifier: DOID:0111478
Synonyms: COMBINED OXIDATIVE PHOSPHORYLATION DEFECT TYPE 20; COXPD20; VARS2-RELATED CONDITION; VARS2-RELATED DISORDERS
Parent terms: is a autosomal recessive disease; is a combined oxidative phosphorylation deficiency
Evidence codes: IEA electronic annotation

Associated genes (2):
- Vars1 (valyl-tRNA synthetase 1): implicated via orthology, IEA based on VAS1 (Sce)
- Vars2 (valyl-tRNA synthetase 2, mitochondrial): implicated via orthology, IEA based on VARS2 (Hsa), VAS1 (Sce)
